Organism: Homo sapiens
Source: ChEA3 tissue library, endocrine glands
Content: genes co-expressed with the factor in samples of this tissue

Co-expressed genes (300):
SLC11A1, RP3-499B10.3, SCLY, CNR2, HS3ST1, CCNI2, KCNJ3, SLC60A2P1, TTC7B, CCDC170, RPS3AP46, RHOXF2B, RP11-113I24.1, MARVELD2, C2orf68, ST8SIA1, NCALD, SPATA4, USP8, TDRD12, GPM6A, ZNF766, ZNF302, BTN3A2, FAM124A,
KCNK6, LCMT2, RBFOX3, RPGRIP1, NEUROD2, HEPACAM, PCDHB1, SFI1, SCYL3, AC006509.7, MS4A2, TMEM105, DPP6, NTNG1, PTPN2, KAT7, MTHFD2P1, TSPAN10, CACNA1A, TIMM50, AC004953.1, CDHR4, MYO15A, FAM227A, ZNF26,
CNOT9, PDGFA, RP11-1348G14.1, RP11-286N22.8, PLEKHA3, GMFB, ZNG1E, ZNF527, EFCAB11, CATSPER2, SENP2, RHBG, APOOL, RP11-324H7.1, PPP3CA, APOBEC3D, BTBD7P1, GJD2, CXCR2, RASGEF1B, LHFPL5, SLC52A1, ANKS1B, RP11-339B9.1, ADAMTS4,
ZNF688, DNMT3A, GVQW1, MTFMT, AC000367.1, GRM3, SLC25A48, PPM1K, NPFFR1, ABHD1, UBE2D4, DEPDC4, CHST12, FCHO1, RNF168, LPAR4, MTATP6P2, CARMIL1, PRRG3, ZNF568, GHR, ZNF382, LIN28A, ADRA1A, FGF23,
CHST6, GFOD1, HMGB1P8, PLAG1, SNRPG, AMER2, MARCHF6, PCDHGA10, RPGRIP1L, SLC2A4, KLLN, PHACTR1, ARID3A, MED19, PGBD4, FPR2, SCIN, GPR157, CLDN11, NMD3, EML6, KCNB1, BMPR1B, POU2AF1, STK31,
GBP1P1, TNFSF13B, ANXA13, PKD1L2, AC005281.1, TBX4, USP27X, RBM22P2, SNRPD1, RP11-473P24.2, RP11-38O23.4, LIN52, NIBAN3, TAF8, TBR1, RP11-229P13.2, KCNJ15, KIR3DX1, SP100, CFAP251, RP11-483G21.3, DIS3L, MYADML, ZNF283, GTF2IRD2,
HNRNPA1P54, FBXO48, PTCHD1, LMOD3, SINHCAFP3, CTD-2521M24.4, UBTFL11, C10orf67, RPSAP48, MOGAT3, SIX3, TERF2, HNF4A, ARID5B, SFXN5, HMGN1P14, CDIN1, FAM131A, SKA1, SEZ6, RCSD1, B3GAT2, HNRNPA1P3, VRK3, CYP2C19,
CCNB1IP1, ZNF333, MIXL1, HIF3A, METTL2A, RPS6KA6, AXL, C16orf54, SEPTIN12, PDCD4, ESRRB, ZNF554, FANCD2, DNAJB5P1, LRRC69, KNL1, CARD8, PPM1N, BUB1B, BUB3P1, TPH1, PLD5, PTGR3, NKX3-1, DAND5,
CHST5, PRORSD1P, RRN3P3, RPL23AP15, BPIFB1, ADD2, USP9YP3, SYCP3, KCNJ6, PLEKHH2, PABIR3, EEF1A1P31, DCD, AP006285.1, AP006285.2, MSR1, ZNF490, BNIP3P28, MS4A10, B3GALT1, SPIB, HOATZ, FOXP1, SENP5, RP11-354K4.1,
EFNA5, NOG, ZNF788P, DDX19A, PRRT2, AC073055.2, GDPGP1, PGA3, MAFF, COX7B, CEACAM5, TMEM266, CRIPT, ZNF3, RP11-2I17.1, NBR2, KLRK1, AC005154.7, ZNF793, RP11-93O17.2, RP11-694O4.1, A2ML1, C5orf63, MTND4LP30, NIM1K,
RP1-34L19.1, SLC29A4, B3GNT7, UBE2N, LILRA5, AC005086.2, DAW1, LYPD4, RP11-680E19.1, SLC25A16, DDX4, CFAP92, ZNF713, ITPRIPL1, KCNJ2, ADGRD2, LA16C-431H6.6, RND1, ZBTB8A, KIN, SCGB2A2, DISP2, ME2, RP13-93L13.2, AL645728.1,
RP11-628J14.1, CLEC7A, TEX11, ST18, FFAR4, RP11-43P5.1, MTND1P9, FGD5P1, GSDMA, DPPA3, TMEM213, RPS6KA5, BUB3, PEAK3, INPP5B, CA6, PPP5D1P, NPM1P40, MPLKIP, TCL1B, APOBEC3A, CATSPERG, ZNF835, INPP5F, RIPOR2

Transcription factor: TFAP4 (transcription factor AP-4)
